Organism: Homo sapiens
Source: Enrichr library Rummagene transcription factors
Set type: gene sets mined from supplementary tables of open-access papers
Resource: https://rummagene.com/

Genes (20):
- CD68 (CD68 molecule)
- G0S2 (G0/G1 switch 2)
- GZMA (granzyme A)
- ITGB1 (integrin subunit beta 1)
- KIF11 (kinesin family member 11)
- KLRG1 (killer cell lectin like receptor G1)
- KRT80 (keratin 80)
- MNDA (myeloid cell nuclear differentiation antigen)
- PREP (prolyl endopeptidase)
- PRSS23 (serine protease 23)
- PSAP (prosaposin)
- PYHIN1 (pyrin and HIN domain family member 1)
- RNF125 (ring finger protein 125)
- RNF128 (ring finger protein 128)
- SCG2 (secretogranin II)
- STAP1 (signal transducing adaptor family member 1)
- SYNM (synemin)
- TNIP2 (TNFAIP3 interacting protein 2)
- VSIG4 (V-set and immunoglobulin domain containing 4)
- VWA5A (von Willebrand factor A domain containing 5A)

Set: PMC9948080-Table 1.xls-Sheet1-AKNA AKNA
Study: PMC9948080
